# 20368555-TS-3

Organism: Homo sapiens
Source: Harmonizome dataset GeneSigDB Published Gene Signatures
Set type: PubMedID
Association: gene-PubMedID associations by PubMedID of publication reporting gene signature
Measurement: association by data aggregation

Genes (51):
BIK CALU CLDN3 CYP27A1 DLG3 EPCAM EZR FBXO7 FKBP2 FLNB GAS1 GCHFR GPM6B GSN ID1 JUP KCNK1 KRT7 LCN2 LLGL2 MAD2L1BP MEST MISP MITF MLANA
MMP17 NCK2 NRP2 PCDHGC5 PITPNM1 PKP2 PMP22 PODXL PSAP RAB40C RAB4B RNF144A SASH1 SDCBP SLC23A2 SNORA11 SSR4 ST3GAL6 STXBP1 SWAP70 TM7SF2 VAT1 ZCCHC24 ZEB2 ZHX2
ZNF185

Study: PMID:20368555
Link: http://genesigdb.org/genesigdb/signaturedetail.jsp?signatureId=20368555-TS-3
